Gene set: Mo-B_cell
Species: Homo sapiens
Database: Enrichr library Jensen TISSUES
Set type: genes or proteins expressed in a tissue or cell type
Resource: http://tissues.jensenlab.org/

Genes (24):
LATS1 MOB1B STK38 SFXN3 STK38L SUCLA2 COPG1 MTX3 POMGNT1 NEGR1 WDR7 MOB4 MOB1A DNAJC28 CTTNBP2 SGMS1 FAM120C ASZ1 CRB2 PLS1 MOB3A RANGRF NBPF15 SAV1
